microRNA set: positive regulation of T cell migration (GO:2000406)
Species: Mus musculus
Database: miEAA, GO Annotations indirect mature

microRNAs (62):
mmu-miR-541-5p mmu-let-7b-5p mmu-miR-294-3p mmu-miR-19b-3p mmu-miR-302a-3p mmu-miR-3095-3p mmu-miR-212-5p mmu-miR-329-3p mmu-miR-669b-5p mmu-miR-3093-3p mmu-miR-133a-3p mmu-miR-15a-5p mmu-miR-3069-3p mmu-miR-140-5p mmu-let-7e-5p mmu-miR-302b-3p mmu-miR-181a-5p mmu-miR-1199-5p mmu-miR-362-3p mmu-miR-295-3p mmu-miR-148b-3p mmu-miR-320-3p mmu-miR-301b-3p mmu-miR-677-5p mmu-miR-340-5p
mmu-miR-5127 mmu-miR-129-2-3p mmu-miR-758-3p mmu-miR-124-3p mmu-miR-302d-3p mmu-miR-149-5p mmu-miR-3085-3p mmu-miR-150-5p mmu-miR-27b-3p mmu-miR-210-3p mmu-miR-31-5p mmu-miR-324-3p mmu-miR-135a-5p mmu-miR-3064-5p mmu-miR-203-3p mmu-miR-1960 mmu-miR-338-5p mmu-miR-24-3p mmu-miR-17-5p mmu-miR-152-3p mmu-miR-155-5p mmu-miR-200b-3p mmu-miR-291a-3p mmu-miR-106a-5p mmu-miR-3108-5p
mmu-miR-148a-3p mmu-miR-105 mmu-miR-3110-5p mmu-miR-16-5p mmu-miR-9-5p mmu-miR-706 mmu-miR-129-1-3p mmu-miR-337-3p mmu-miR-5125 mmu-miR-1894-5p mmu-miR-20a-5p mmu-miR-34b-5p
